regulation of heterochromatin formation
Candidozyma auris, Gene Ontology annotations

Any process that modulates the frequency, rate, extent or location of heterochromatin formation.

Identifier: GO:0031445
Synonyms: regulation of heterochromatin assembly
Parent terms: is a regulation of gene expression; is a regulation of heterochromatin organization
Regulates: regulates heterochromatin formation
Child terms with annotated genes: positive regulation of heterochromatin formation (1); regulation of siRNA-independent facultative heterochromatin formation (1)
Aspect: biological process
Evidence codes: IEA electronic annotation

Genes annotated directly (1):
- B9J08_000590: acts upstream of or within, IEA

Further genes annotated to more specific terms (2):
- B9J08_003495
- B9J08_003814
